# triacylglycerol metabolic pathway

Organism: Homo sapiens
Source: Rat Genome Database Pathway Ontology annotations
Evidence codes: ISO sequence orthology

Those metabolic reactions involved in the synthesis, utilization and/or degradation of triacylglycerols - esters of glycerols with three fatty acid molecules. Triglycerides are the common form of transport and storage of fatty acids. Esters with one or two fatty acid molecules are metabolic intermediates present in small amounts.

Genes annotated directly (2):
- LEPR (leptin receptor): ISO PMID:16772326
- SREBF1 (sterol regulatory element binding transcription factor 1): ISO PMID:16772326

Identifier: PW:0000153
Parent terms: is a glycerolipid metabolic pathway
